# krabbe disease

Organism: Homo sapiens
Source: Harmonizome dataset DISEASES Text-mining Gene-Disease Association Evidence Scores
Set type: disease
Association: gene-disease associations from automated text-mining of biomedical literature
Measurement: association by text-mining

OMIM mapping confirmed by DO. [SN]. (Human Disease Ontology, DOID_10587)

Genes (65):
- GALC (galactosylceramidase)
- GLB1 (galactosidase beta 1)
- ARSA (arylsulfatase A)
- GAA (alpha glucosidase)
- PSAP (prosaposin)
- HEXA (hexosaminidase subunit alpha)
- ARSH (arylsulfatase family member H)
- GPR65 (G protein-coupled receptor 65)
- M6PR (mannose-6-phosphate receptor, cation dependent)
- GBA1 (glucosylceramidase beta 1)
- MBP (myelin basic protein)
- SLC75A1 (solute carrier family 75 member 1)
- MAG (myelin associated glycoprotein)
- PTGDS (prostaglandin D2 synthase)
- MFSD8 (major facilitator superfamily domain containing 8)
- SKAP2 (src kinase associated phosphoprotein 2)
- FLOT2 (flotillin 2)
- PLA2G10 (phospholipase A2 group X)
- SHD (Src homology 2 domain containing transforming protein D)
- CTSA (cathepsin A)
- YY1 (YY1 transcription factor)
- HOXB4 (homeobox B4)
- SLC17A5 (solute carrier family 17 member 5)
- PLP1 (proteolipid protein 1)
- PLA2G2A (phospholipase A2 group IIA)
- CLN5 (CLN5 lysosomal BMP synthase)
- AZGP1 (alpha-2-glycoprotein 1, zinc-binding)
- CNP (2',3'-cyclic nucleotide 3' phosphodiesterase)
- AIF1 (allograft inflammatory factor 1)
- KIF11 (kinesin family member 11)
- SMPD1 (sphingomyelin phosphodiesterase 1)
- PPT1 (palmitoyl-protein thioesterase 1)
- PSMA7 (proteasome 20S subunit alpha 7)
- TAT (tyrosine aminotransferase)
- MRI1 (methylthioribose-1-phosphate isomerase 1)
- SMPD2 (sphingomyelin phosphodiesterase 2)
- GSTA3 (glutathione S-transferase alpha 3)
- COL4A1 (collagen type IV alpha 1 chain)
- GSTA2 (glutathione S-transferase alpha 2)
- GSTA4 (glutathione S-transferase alpha 4)
- AGA (aspartylglucosaminidase)
- GSTA1 (glutathione S-transferase alpha 1)
- PLA2G1B (phospholipase A2 group IB)
- TMEM54 (transmembrane protein 54)
- CD68 (CD68 molecule)
- CEBPD (CCAAT enhancer binding protein delta)
- GFAP (glial fibrillary acidic protein)
- GAN (gigaxonin)
- HADHA (hydroxyacyl-CoA dehydrogenase trifunctional multienzyme complex subunit alpha)
- LMNB1 (lamin B1)
- SLC6A7 (solute carrier family 6 member 7)
- MAP1LC3B (microtubule associated protein 1 light chain 3 beta)
- WWOX (WW domain containing oxidoreductase)
- UGCG (UDP-glucose ceramide glucosyltransferase)
- FOSL1 (FOS like 1, AP-1 transcription factor subunit)
- CHRFAM7A (CHRNA7 (exons 5-10) and FAM7A (exons A-E) fusion)
- PLA2G4A (phospholipase A2 group IVA)
- IDUA (alpha-L-iduronidase)
- CASP3 (caspase 3)
- MMP11 (matrix metallopeptidase 11)
- CLN3 (CLN3 lysosomal/endosomal transmembrane protein, battenin)
- LATS1 (large tumor suppressor kinase 1)
- CHIT1 (chitinase 1)
- LAX1 (lymphocyte transmembrane adaptor 1)
- LAMP2 (lysosome associated membrane protein 2)
